Regulation of mitotic cell cycle
Homo sapiens, Harmonizome dataset Reactome Pathways 2014

Any process that modulates the rate or extent of progress through the mitotic cell cycle. (Gene Ontology, GO_0007346)

Link: http://www.reactome.org/PathwayBrowser/#/R-HSA-453276
Set type: pathway

Genes (83):
ANAPC1 ANAPC10 ANAPC11 ANAPC2 ANAPC4 ANAPC5 ANAPC7 AURKA AURKB BTRC BUB1B BUB3 CCNA1 CCNA2 CCNB1 CDC14A CDC16 CDC20 CDC23 CDC26 CDC27 CDK1 CDK2 CUL1 FBXO5
FZR1 MAD2L1 NEK2 PLK1 PSMA1 PSMA2 PSMA3 PSMA4 PSMA5 PSMA6 PSMA7 PSMA8 PSMB1 PSMB10 PSMB11 PSMB2 PSMB3 PSMB4 PSMB5 PSMB6 PSMB7 PSMB8 PSMB9 PSMC1 PSMC2
PSMC3 PSMC4 PSMC5 PSMC6 PSMD1 PSMD10 PSMD11 PSMD12 PSMD13 PSMD14 PSMD2 PSMD3 PSMD4 PSMD5 PSMD6 PSMD7 PSMD8 PSMD9 PSME1 PSME2 PSME3 PSME4 PSMF1 PTTG1 RPS27A
SKP1 SKP2 UBA52 UBB UBC UBE2C UBE2D1 UBE2E1
